GO term: lamellar body
Species: Dictyostelium discoideum
Database: Gene Ontology annotations
Description: A membrane-bounded organelle, specialized for the storage and secretion of various substances (surfactant phospholipids, glycoproteins and acid phosphates) which are arranged in the form of tightly packed, concentric, membrane sheets or lamellae. Has some similar properties to, but is distinct from, a lysosome.
Identifier: GO:0042599
Synonyms: lamellar granule; membrane-coating granule
Parent terms: is a secretory granule
Aspect: cellular component
Evidence codes: HDA high-throughput direct assay; IDA direct assay

Genes annotated directly (8):
- DDB_G0276897 (PhoPQ-activated pathogenicity-related protein): part of, HDA PMID:27340834
- DDB_G0292096 (hypothetical protein): part of, HDA PMID:27340834
- p17 (hypothetical protein): part of, IDA PMID:27340834
- ponC1 (ponticulin-related protein): part of, HDA PMID:27340834
- ponC2 (ponticulin-related protein): part of, HDA PMID:27340834
- ponC3 (ponticulin-related protein): part of, HDA PMID:27340834
- ponC4 (ponticulin-related protein): part of, HDA PMID:27340834
- ponC5 (ponticulin-related protein): part of, HDA PMID:27340834
